Organism: Canis lupus familiaris
Source: Gene Ontology annotations
Aspect: biological process
Evidence codes: IEA electronic annotation

Genes annotated directly: involved in, IEA (8):
PIAS4, HYOU1, MIF, RTEL1, HAPSTR1, SLC38A2, OPRM1, CRHBP

Further genes annotated to more specific terms (255):
PTPN1, ATAD5, CLU, DDIT3, FAS, C11orf54, TMX1, RIF1, TRIM28, ABRAXAS1, INAVA, RTN4RL1, EPHA4, MAD2L2, PARP3, ZFP91, PSMD10, TERF2IP, ZBTB7B, FANCB, SNAI1, INSIG2, LOC102153143, EP300, ATAD3A,
TFPT, SLF2, NFE2L2, RPS3, ETAA1, CDK9, SNAI2, DEK, EGLN1, SMCHD1, CCAR2, LRRK2, KMT5C, EP400, OTUB2, AXIN2, LOC119877539, SPRED1, SGF29, RFWD3, STK25, MAGEF1, STK24, SGTA, SETD7,
MBTPS2, BAG6, MICU1, XBP1, USP19, HELB, LOC610150, NPAS2, EYA1, SLC25A14, PTPRS, UBQLN4, EEF1E1, DHX9, NCK1, FOXM1, PMAIP1, ANKRD1, PINK1, CXCL12, CREBBP, CREB3, ACTR8, BABAM2, PARP1,
ATR, RADX, FBH1, SFRP2, EYA2, PTGER2, INSIG1, WDR76, PLK1, USP25, AQP11, USP14, PRKDC, FUNDC2, ZNHIT1, ERCC4, BCAP31, YY1, KLHDC10, NACC2, FGF10, PDCD10, PPP4R2, SPIRE1, PPP1R10,
INO80D, HMGB1, PELI1, USP13, THY1, SETD2, SCARF1, DDIAS, HDAC10, SHISA5, PRKCD, RNF183, UIMC1, CHCHD2, TTI1, SIGMAR1, RMI2, MRGBP, MRE11, CCDC117, INO80, SEMA4C, EPC2, RUVBL2, PPP4R3B,
SOX4, PPP4C, NFRKB, ABL1, SYVN1, AKT3, QARS1, COPS5, BABAM1, CYREN, OTUB1, TWIST1, HDGFL2, SPIRE2, CLN3, INO80C, PPP4R3A, PRKN, SPRED2, USP1, ING3, TGFB2, HSPA5, CD74, EYA3,
KLHL15, FIGNL1, PCNA, BRCA1, RIOX1, LOC119869843, XRCC1, RNF168, AUNIP, LETM1, ATM, IKBKG, TP53BP1, FOXO1, ALOX5, LPCAT3, EYA4, SHLD2, EGFR, CRY1, COPS3, CDKN2D, PNKP, SLC25A23, PAQR3,
ABCD1, TMEM259, DNAJA1, EIF2AK3, SIRT6, BFAR, NCK2, CD36, SELENOS, IL26, DDAH1, ZNF365, SMYD2, CGAS, RUVBL1, LOC491791, MGMT, NUPR1, OOEP, ATP7A, RAD51, MAP2K2, KDM1A, ATF6, DYRK1A,
STUB1, CAV1, MBTD1, ARHGEF2, BRD8, WFS1, FICD, MARCHF7, PLA2R1, PRKCG, FIRRM, TAOK2, NBR1, MAP3K20, TRIM32, AMFR, DMAP1, LOC119865231, TMEM161A, ACTL6A, SKP2, FEM1B, MAP2K1, AGR2, VPS72,
POLQ, MANF, KREMEN1, PARPBP, SVIP, ERN1, RNF169, RAD50, MMP14, KAT7, PRMT1, TMEM33, ERP29, MYC, SHLD1, WRAP53, DDX5, CEBPG, SENP3, TEX15, LOC100688177, RNFT2, LOC119868036, DDRGK1, SLF1,
RNFT1, HERPUD1, ACKR3, MORF4L2, ZCWPW1

GO term: regulation of cellular response to stress
Any process that modulates the frequency, rate or extent of a cellular response to stress. Cellular response to stress is a change in state or activity of a cell (in terms of movement, secretion, enzyme production, gene expression, etc.) as a result of a stimulus indicating the organism is under stress. The stress is usually, but not necessarily, exogenous (e.g. temperature, humidity, ionizing radiation).
Identifier: GO:0080135
Parent terms: is a regulation of cellular process; is a regulation of response to stress
Regulates: regulates cellular response to stress
Child terms with annotated genes: regulation of DNA repair (122); regulation of DNA damage response, signal transduction by p53 class mediator (21); regulation of stress-activated protein kinase signaling cascade (17); regulation of neuron projection regeneration (8); regulation of cellular response to osmotic stress (6); negative regulation of GDF15-GFRAL signaling pathway (1); regulation of cellular response to hypoxia (6); regulation of cellular response to oxidative stress (8); regulation of intrinsic apoptotic signaling pathway in response to DNA damage (18); regulation of telomere maintenance in response to DNA damage (11); regulation of nitrosative stress-induced intrinsic apoptotic signaling pathway (1); regulation of response to endoplasmic reticulum stress (52); regulation of DNA damage checkpoint (9); regulation of SREBP signaling pathway (7)
